Organism: Danio rerio
Source: Alliance of Genome Resources curated wild-type expression
Aspect: zebrafish anatomy

Genes expressed here (4):
- myhz1.1 (myosin, heavy polypeptide 1.1, skeletal muscle): (Larval:Protruding-mouth, RNA in situ) PMID:24523292; (Hatching:Pec-fin, RNA in situ) PMID:24523292
- myhz1.3 (myosin, heavy polypeptide 1.3, skeletal muscle): (Larval:Protruding-mouth, RNA in situ) PMID:24523292; (Hatching:Pec-fin, RNA in situ) PMID:24523292
- sox11b (SRY-box transcription factor 11b): (Segmentation:14-19 somites, RNA in situ) PMID:10741422
- wu:fq25c12: (Segmentation:14-19 somites, RNA in situ)

Structure: somite 13
Undifferentiated mesodermal component of early trunk segment 13 or metamere, derived from paraxial mesoderm; forms the myotome, sclerotome and perhaps dermatome.
Identifier: ZFA:0000975
Parent terms: is a somite
